Organism: Homo sapiens
Source: Harmonizome dataset DGIdb Drug Targets 2026
Set type: drug
Association: protein-drug associations by data aggregation and curation
Measurement: association by data aggregation

Genes (9):
- TAS2R20 (taste 2 receptor member 20)
- TAC1 (tachykinin precursor 1)
- CYP2A6 (cytochrome P450 family 2 subfamily A member 6)
- MAPK14 (mitogen-activated protein kinase 14)
- FEN1 (flap structure-specific endonuclease 1)
- ESR1 (estrogen receptor 1)
- CYP3A4 (cytochrome P450 family 3 subfamily A member 4)
- CYP1A2 (cytochrome P450 family 1 subfamily A member 2)
- CYP2D6 (cytochrome P450 family 2 subfamily D member 6 (gene/pseudogene))

Gene set: METHOXSALEN
Link: https://dgidb.org/results?searchType=drug&searchTerms=METHOXSALEN
